# ERCC3 (ERCC excision repair 3, TFIIH core complex helicase subunit)

Organism: Homo sapiens
Source: ChIP-Atlas target genes
Method: ChIP-seq peaks within 1 kb of the transcription start site, averaged over public experiments; at most 1,000 genes are listed

Genes ranked by mean peak score (1000):
POLDIP3, SIRT4, SAV1, TTI2, WDR74, ZBTB20, HSPA5, HERPUD1, PARP2, C12orf57, EIF4A2, EEF1A1, H4C15, H4C14, MCL1, ZNFX1, DHRS2, BTG1, RPL22L1, SLFN5, H1-4, H1-2, H4C2, GTF3C3, H2AC19,
H2AC18, MNAT1, IER3, H2AX, RND3, RCC1, RPS3A, H4C3, ANKRD1, PHLDA1, STARD13, PRDX1, FTL, RPS6, TANK, RPLP1, CCNL1, CCN2, CSKMT, C11orf98, H3C15, H3C14, NPM1, ZFP36L1, SRSF2,
MFSD11, PBLD, HNRNPH3, RPL27A, ZBTB37, AMD1, RHOB, HNRNPA1, CBX5, KIF27, H2BC12, H2AC12, H4C11, WDR36, H2BC26, H2AC25, UBC, H3C3, MITD1, BMS1, TSEN15, AMPD3, FOS, VPS25, PABPC1,
JUNB, U2SURP, MTF2, RPL5, ZBTB38, RPS12, TAF9, RAD17, CITED2, AK6, MAT2A, BTF3, RABGGTB, SGK1, SLC44A1, CCN1, MRPS18B, SFPQ, MORC3, SERPINE1, GDF15, COMMD2, THBS1, TTC23, RPL12,
LRSAM1, LRRC28, GLIPR1, JUN, R3HDM4, NUF2, MRPL3, DDIT4, INTS5, H3C2, TUBB4B, FRA10AC1, TMA16, KRR1, RPL24, NFKBIZ, AFF1, GADD45B, TUBA1C, RPS7, VPS52, RPS18, SAR1B, POLR3D, TRAF7,
RPL37A, RPL3, RPS24, STC1, MTRNR2L2, SRSF6, RACK1, H4C8, ANP32E, RPS3, TSLIG3B, ASPH, RPL41, RRP15, SDAD1, RPS8, MRPL39, GPRC5A, RPL10A, H2BC11, H2AC11, RCAN1, H2BC21, H2AC20, TAF1D,
KLF6, BKGD, RPL31, H2BC4, H2AC6, MRPL44, HPS5, GTF2H1, RPS20, MTHFD2, INTS12, GSTCD, TRA2B, TRA2A, SUGCT, MPLKIP, MEMO1, NUP54, MED23, UTP25, RBM7, C11orf71, FAM227B, DTWD1, GARS1,
TMEM259, NDUFAF1, RPS15A, H4C5, CCNC, PPP1R15A, PHACTR4, ZNF770, PNP, ELP3, MKRN3, ALG10, EIF3M, TSC22D1, GADD45A, EEF1AKMT4-ECE2, EEF1AKMT4, ALG3, RPLP0, FUS, ZC3H15, TATDN3, OSTC, NSL1, TUFT1,
NDUFS2, AP3S1, ZNF830, CCT6B, SOD1, RARS1, RPL28, PLEKHG5, CD274, UBE2S, TOR1AIP1, DCUN1D5, NGRN, NABP1, MBTPS2, ARID5B, GTF2H2C, GTF2H2, INTS6, PLSCR1, NSA2, GFM2, ARHGAP4, HSP90AB1, HNRNPA3,
CRLS1, PSMB2, MIA3, CSNK1G3, COPS7B, MAN2C1, ZBTB45, VPS72, TNPO1, TENM2, RPL7, RPL10, RDH10, PMAIP1, IER5, CTNNB1, TRAPPC6B, PLEKHM3, WDR11, SDHAF3, MSL2, ZBED11, DDIT3, ZNF23, SLC38A2,
NELFA, RNF13, RPL19, SNRPB2, TXNRD1, TRIM16, TM4SF1, PTGER4, PPM1G, NDUFS3, NAT10, MRPL1, KBTBD4, H2BC13, H2AC13, TRDMT1, RPS29, RPL35A, DRC9, GSTA4, B2M, FASTKD4, SRSF3, SECISBP2, RPL15,
NMD3, NKIRAS1, SERP1, RBBP5, KDM1A, EIF2A, RPL13, POLR2K, ADPRHL1, SELENOT, GOLIM4, SENP1, PFKM, SERPINB8, RPL11, KDM2A, CLNS1A, ATF3, ZSCAN9, RPL34, ITGB3BP, EFCAB7, CALM1, SLIRP, OPA1,
NR1H3, H3C1, ALKBH1, ACP2, YAE1, SCFD1, RPL36, RBM12, POLR1H, MED4, CPNE1, RPF2, PNRC2, PGBD3, HNRNPH1, CDV3, STX16, RPL38, MRPL48, COX7A2, GPN1, CCDC121, TIMM23, PCNP, BPGM,
ZNF518A, ZCCHC9, TRMT44, RBM26, NLRP3, ACOX3, TRIP4, RPS13, ZNF460, RPL9, RPL26, LIAS, IER5L, DCP1A, ZWILCH, SEC61G, RPL4, RPL14, ZMPSTE24, PIGL, MATR3, CPPED1, COX16, ATP2C1, TIAL1,
RTN4, RPL37, RBM28, MTHFD2L, COPS4, SPARC, R3HCC1L, MDM2, ARMC8, RANBP2, PTMA, KLHL20, JMJD1C, EIF3E, PIGBOS1, PIGB, NUFIP2, MRPS15, H4C16, GTF2B, FAM162A, MIX23, H3-3B, GAPDH, C5orf34,
USP17L18, USP17L11, UNK, TYW3, TMEM242, SLC25A21, RNF6, CRYZ, USP3, RETSAT, DNAJA1, APTX, TOMM5, STK17B, SEC62, TBC1D19, SMU1, ICE2, ARRDC3, VIM, RPS11, PPIP5K2, NEDD4L, MYNN, GIN1,
ARL15, AAR2, TMEM128, TAF11, PAXBP1, MINDY2, H1-10, EIF3F, DNAJC25-GNG10, DNAJC25, CHEK1, SNRPB, NDUFS4, MBNL1, INSIG2, HSPA1B, HNRNPAB, ATP10D, ARL6, ALG10B, ZNF609, ZNF343, STX18, SLC20A1, RPL32,
RBM34, ORC5, NDUFA12, MTLN, MKRN2, TEX10, NME1-NME2, NME1, GAGE2C, GAGE2B, GAGE2A, FOXP1, RFX3, ITFG2, CSRNP2, CAP1, ZC3HC1, SSR3, PWP1, PEX3, NUP214, MESD, DOCK9, DDX1, ADAT2,
ADAMTS6, USP47, SEC22B, RUNX1, NCSTN, COPA, TMEM101, SRRM1, PPID, NSRP1, GNAI3, RPS27A, RIOK1, MRPL15, ING1, HINT3, GTF2H2C_2, CLHC1, CAGE1, BOD1L1, SSBP1, RPL17-C18orf32, RPL17, MYL12A, ACBD6,
TEFM, PLK2, PAK1IP1, LRP6, HSPA8, DIAPH3, C6orf52, ARIH1, ZNF391, UGGT1, TBPL1, LDHB, CLTC, CLK1, ZBTB4, TMEM267, DYNLT2, POLR2A, PLCB4, NDUFB3, HSPA6, GTF2F2, FBXW2, HYCC2, ERMARD,
DCBLD2, UFL1, SIKE1, SEC16B, RSRC1, PPIL1, PHIP, MTIF3, MAP3K7, LENG8, KLHL27, DRC8, EEF1E1, CCDC39, AMOTL2, WDR5B, TBX3, RNF7, NOTCH2NLC, H2AC4, CCT5, BTBD10, ATPSCKMT, TSSC4, RTEL1,
RPL27, MRPS33, KNTC1, EIF4A1, RIMOC1, BLOC1S6, AZIN1, TMEM41A, GSTO1, FAM149B1, ECD, DSTYK, DPY19L4, COX7C, C3orf52, MTRFR, SKP1, RNF227, RBCK1, MT1X, UQCRB, PRPF38B, OR9G9, ZSCAN25, USO1,
TRAPPC4, RPS25, PYURF, PIGY, MED18, HERC3, USP48, SRSF4, SASS6, RPTOR, PUS7L, PCYT1A, OSBPL8, MDM4, IRAK4, GRPEL2, ZC3H13, WASHC4, TGDS, RPS4X, RPS27L, RBM18, MRRF, MRPS35, MPHOSPH10,
MCEE, CRLF3, USPL1, TRMT10C, TMED7-TICAM2, TMED7, SLC39A10, REV3L, PPP3CA, PLCXD2, NFYA, HMGB1, FEM1B, ERRFI1, ARLN, RPL30, PGBD5, MAK16, GOSR1, ETS2, ETS1, ERCC1, COL6A3, CHAC1, BRD2,
ZNHIT6, ZNF780A, IFT56, THOC5, THAP6, STPG2, SLC19A2, RBM45, MBNL2, FBXO22, DDX3X, CWF19L2, COX18, COMMD10, CENPC, CCDC59, SRSF7, SLC3A2, IDH3B, DUSP5, ADSL, XBP1, TTC32, TIPARP, THUMPD3,
TATDN1, SF3B5, RPSA, PCED1B, PACSIN2, NPAS4, NOL8, NFE2L2, NDUFB9, METTL18, LDAH, CENPP, CEBPZ, FIRRM, BPHL, ARHGAP5, AMIGO2, ABTB2, TTC17, RWDD2B, RPS27, NUP133, MTREX, MRPL16, DPY30,
DHX36, DHX29, CRBN, COA6, CAAP1, TGFB2, STK40, RFC3, NSUN4, MTERF1, DRG2, CPOX, CCDC14, CBFB, TNFRSF10B, TBP, TAF1A, SREK1, PSMB1, HNRNPA1L2, CWC25, CALM2, ZFYVE16, TTC14, HSP90B1,
ADNP, ZNF595, VWA8, TMEM126B, STK16, RPL29, PSMF1, POGLUT3, NIP7, GLB1L, DLG2, COG8, COA1, CHUK, ALKBH3, ZRANB2, TRMO, TAF13, RMND1, QTRT2, NOTCH2NLB, NCOA7, MRPS31, DPH5, CCNI,
CCDC191, ATP8A1, DCPH1, ZMAT3, WDR75, STAT1, RNF141, PSMB4, PPP1R11, PEX12, MRPS16, MFN1, IREB2, FRG1, EMSY, COP1, CD44, XRRA1, TSFM, SPCS2, SCO1, RPL39, RAB3GAP2, NIBAN2, IL24,
GFM1, GATAD1, CGGBP1, CFAP298-TCP10L, CFAP298, C3orf38, AP3S2, ADPRM, THAP5, TGIF1, TACO1, SLC39A6, RPS15, RPS10-NUDT3, RPS10, RPL36A-HNRNPH2, RPL36A, PTGS2, POMZP3, POLR1F, HEMK2, MRPS18C, HELQ, GATB, DNTTIP2,
DNAJB9, CHD2, BTK, ARPC2, TIMMDC1, THOC1, STAMBPL1, PSMD14, PLS1, LONP2, KLHL7, HEXIM1, DDX6, ABCC11, PDCD6IP, PCMTD1, OGT, MRPL35, LSG1, FCF1, FBXO4, ETNK1, CSDE1, CARD8, AREL1,
PURB, POMP, MRPL21, IGHMBP2, FER, DHX8, COQ3, BNIP1, UMPS, UGGT2, RAPGEF6, OXA1L, MRPL58, MMAA, KIF11, CYB5B, BEST3, ANTXR2, ZC3H6, SLC35A5, SF3B6, RPL22, NUP42, NAA35, FAM228B,
DGCR8, DDX21, CTHRC1, ATG3, RPL6, RPL23A, PTX3, NUS1, NUP107, NOCT, NDUFB6, LZTFL1, HNRNPA2B1, HMGB2, EIF2AK3, DNAJC3, CBX3, C9orf72, ARL14EP, XRCC5, UCHL5, AFG2B, RO60, RAD54L2, HDHD2,
HARS2, HARS1, GEMIN7, GATM, FAM43A, DDX39B, DDX19A, CLTA, ATG5, VPS33B, UBL7, TMEM230, RTTN, RFFL, PON2, DZIP3, CIP2A, CCDC90B, ANAPC10, ABCE1, ZBTB6, USP40, SLC7A11, PXT1, PRR12,
KCTD20, CEP135, C19orf48P, ASH1L, ZNF169, ZDHHC7, UFM1, TOMM7, TMTC3, SUGT1, STC2, SRSF11, SRFBP1, SOX9, RBM25, PLAA, NUTM1, NOTCH2, NOP10, NET1, NAF1, MTR, LRRIQ3, LRRC40, KPNA4,
IFT74, H2BC3, FPGT-TNNI3K, FPGT, FBXO38, ARB2A, EXOC5, EPS8, EIF5A2, EIF3A, CPED1, CETN3, CEP290, AP5M1, UQCC1, TRIP11, PUM1, PSMD2, NDUFB5, NCEH1, MRPL47, ITGB1, ERAP1, EIF4G2, CPSF1,
BIRC2, ARL6IP1, ZMYND8, SREK1IP1, SF3A3, NFU1, MRPS21, HMGCR, CWC27, COX6C, BUB1, ZNF674, TSC22D2, SPAG9, SMAP1, SLC24A1, SH3RF2, SERBP1, SELENOF, PANK3, OAZ1, NOP58, INTS14, HS2ST1, GPX1,
ERBIN, YME1L1, PDIA4, FETUB, C1orf53, ASXL2, ZSCAN22, ZNF521, VPS45, VAMP1, UBLCP1, TNFSF9, TMEM68, TMCO1, TGS1, SMC4, RMDN2, PRDM1, POLR2M, LAMTOR5, IFT80, IFT57, DCP1B, ACAD9, ZNF25,
TNPO3, TM2D3, PAFAH2, LATS1, ID2, EIF3H, DLC1, VAMP4, TMEM248, TMBIM6, THADA, SRA1, SDHD, PPP1R8, MTO1, MRPL22, FBRS, CEP63, BRF2, ANAPC13, RPL18A, POU2F1, NR3C2, KANSL1, HEATR1,
H3C10, CALD1, TPT1, RPL26L1, PCM1, PALLD, NNMT, NFX1, HMGA1, CEP120, ASF1A, ZNF92, TOB2, TM9SF3, RPS16, GTPBP10, CDK11A, ASNS, WWTR1, TUSC3, TUBA1A, TBCCD1, SYTL2, STXBP4, SMARCD1
